Organism: Mus musculus
Source: singleCellBase
Tissue: Lymph node

Markers, PMID 32424359 (6):
- Tnfsf11 (tumor necrosis factor (ligand) superfamily, member 11)
- Ch25h (cholesterol 25-hydroxylase)
- Madcam1 (mucosal vascular addressin cell adhesion molecule 1)
- Cr2 (complement receptor 2)
- Mfge8 (milk fat globule EGF and factor V/VIII domain containing)
- Hamp (hepcidin antimicrobial peptide)

Cell type: Marginal reticular cells, Lymph node
Papers: Remodeling of light and dark zone follicular dendritic cells governs germinal center responses
